Organism: Schizosaccharomyces pombe
Source: PomBase single-locus phenotype annotations

Genes whose perturbation gives this phenotype (4):
- exo1 (exonuclease I Exo1): exo1delta (deletion, microscopy) PMID:24943839
- kms1 (protein Kms1): kms1delta (deletion, microscopy) PMID:24943839
- mto1 (gamma tubulin complex linker Mto1): mto1delta (deletion, microscopy) PMID:24943839
- rad3 (ATR checkpoint kinase Rad3): rad3delta (deletion, microscopy) PMID:24943839

Phenotype: increased number of Sad1 foci during response to DNA damage
A cell phenotype observed in the vegetative growth phase of the life cycle in which the number of sites at which the protein Sad1 accumulates is greater than normal during a cellular response to DNA damage.
Identifier: FYPO:0003580
Synonyms: increased number of Sad1 foci during DNA damage response; increased number of Sad1 foci during response to DNA damage during vegetative growth
Parent terms: is a abnormal cellular physical quality phenotype during vegetative growth
